Organism: Rattus norvegicus
Source: miEAA, miRWalk GO mature

microRNAs (10):
rno-miR-134-5p, rno-miR-15b-5p, rno-miR-23b-3p, rno-miR-214-3p, rno-miR-494-3p, rno-miR-1-3p, rno-miR-124-3p, rno-miR-16-5p, rno-let-7d-5p, rno-miR-376b-5p

microRNA set: GO0001657 ureteric bud development
